Organism: Homo sapiens
Source: Comparative Toxicogenomics Database

Marker or mechanism genes (2):
- IFNG (interferon gamma): PMID 9806674
- TNF (tumor necrosis factor): PMID 9806674

Therapeutic target genes (2):
- INS (insulin): PMID 17449947
- KCNN2 (potassium calcium-activated channel subfamily N member 2): PMID 32909839, 33887967

Disease: Heart Arrest
Identifier: MESH:D006323
